Gene set: dna binding
Species: Homo sapiens
Database: Harmonizome dataset GO Molecular Function Annotations 2015
Description: Any molecular function by which a gene product interacts selectively and non-covalently with DNA (deoxyribonucleic acid). (Gene Ontology, GO_0003677)
Link: http://amigo.geneontology.org/amigo/term/GO:0003677
Set type: molecular function

Genes (2306):
JUNB, TP53, SP110, PDX1, CIITA, PGR, GLI1, SCML2, HOXA11, POLR1C, PKNOX1, ZBED3, YEATS4, ZKSCAN2, TAF2, MEOX2, DPRX, TERF1, SALL2, ANKRD30A, CREBZF, ZBED4, C1D, FUBP3, FBXL19,
POLR2J, ZBTB37, NBN, HDAC5, BLM, SPDEF, POLR2E, DNMT3B, ST18, ZNF239, ZBTB21, LHX4, MCM6, SP4, POU4F2, ZKSCAN7, MEOX1, RPS27, PBX3, ZNF528, POLR3F, ZNF236, SOX6, HOXA10, CDX2,
EBF3, EMX1, RBBP5, XRN1, SOX14, RARG, H1-0, ZMAT1, ZNF599, TRIM16, RAD51C, MAF1, ASH1L, FOXD4L1, DHX58, CSRNP2, ZNF264, TTF2, GTF3C1, SSRP1, GPBP1L1, HIVEP3, TAF4, HNRNPC, EZH2,
PURB, ZNF436, GTF2A1, POU4F1, SIM2, LCORL, POU6F1, ZNF16, ZNF214, THAP8, RFX5, ZNF664, PPP1R8, THAP3, ALYREF, BSX, GLIS3, MRTFA, DENND4A, SPIC, ZNF567, MYT1L, OASL, ZBTB49, IKZF2,
ZRANB3, MUC1, SUB1, SIN3A, ZNF275, ZNF587, AEBP2, ORC2, XRCC4, ZBTB40, NKX2-5, FOXD1, LOC102724334, H2AC7, H1-4, GATA1, TEAD4, ANHX, SPEN, ZFPM2, ZNF70, ZIC5, TGIF2LY, ZNF404, ZNF773,
DBX1, NKX1-2, ZNF250, ZNF713, PRDM2, PROX2, RNF10, HDGFL2, DNAJC1, TBPL2, ZNF280A, ZNF107, GTF2H5, ZNF83, GLIS1, SATB1, PCBP3, ZNF414, AHR, HIF3A, NFRKB, ZNF419, ZNF655, ZBTB18, PRIM2,
FOXQ1, RPA2, MEN1, DDX60, SETMAR, FOXC1, TAF5, CREBRF, ZFPL1, ALX3, ESR2, LHFPL6, MNX1, HOXD4, ZNF470, BRD7, MEF2C, PAX5, ZBTB26, OTP, ZNF134, SP8, GTF3A, BCL6, IRF9,
ZBTB35, POLG2, ZNF829, BPTF, RORC, SUPT6H, PITX1, KDM3A, ZFAT, OVOL1, ARNT, DLX6, POU2F3, POU2F1, CREM, ZSCAN2, ZNF639, FOXD4L5, ZNF43, ZNF41, SPZ1, PHB1, TFIP11, PATZ1, PAX4,
GFI1, RPS15, DMRTB1, ZNF581, H2AC21, ASXL3, SSBP2, ZBTB34, IRF8, ARID3C, HP1BP3, RCC1, CCNT1, DHX33, CREB3L3, IRX1, ZNF688, SOX7, TOPBP1, OTX2, RBBP8, KLF8, ZNF800, ZNF580, OLIG2,
EBF1, USF1, ZNF594, TEAD1, ZNF227, RAG1, APEX2, FIGLA, ZNF671, EVX1, MAFG, HDAC6, POLR2C, KLF10, TFDP1, NPAS3, ZNF32, ZNF407, H1-5, MAFA, SP1, PHC3, MAF, ZNF683, INSM1,
MLX, NFIC, SRY, ZFP3, RELB, STAT2, ALX4, H2BC5, SP3, KLF16, RPL6, KDM2A, ZNF454, SP9, ZNF34, HSF1, ZNF302, ZNF33A, CEBPB, PBX2, H2BC1, ZNF44, KAT6A, ELL3, LIG1,
MAFF, FOXJ2, VDR, ZNF394, TBXT, EME2, FOXI1, DEDD2, ERF, BBX, ZNF207, SARNP, HSF4, HIVEP2, GTF2IRD2, PRRX2, NFATC4, LBX1, MCM2, ZFP64, TIPARP, RAD23A, NR0B2, SIX5, ZNF248,
HMX2, PSMC3IP, DACH2, DUX1, XRCC3, ZIC1, TADA2A, KIF15, SMAD4, RAG2, DUXA, KMT2C, ZBTB5, ZNF19, ISX, H2BC14, FOXA3, KHSRP, E2F1, FLI1, E2F6, GATA3, ETV7, HOXC5, WBP11,
CASP8AP2, SCRT2, ZNF317, SCML4, ZSCAN23, MSH3, ZBED5, HOXA2, ZNF35, RNF141, ARID3B, ZGLP1, ZNF619, CBX2, TRPS1, MNT, ZNF211, RFC5, ATF2, ZFAND5, MYT1, ATM, RFX2, BATF2, SNAPC3,
HOXB3, ZSCAN30, ETV1, TP53BP1, ZNF778, ETS1, IKZF3, TCF21, THAP6, SOX8, ZNF544, SCML1, ESRRB, MAFB, ZNF222, TFDP2, PAX9, HOXD12, BACH2, NUCLEOLIN, TPRX1, DDX20, HAND1, TCFL5, SUV39H1,
ZNF682, ZNF282, ZFP36L2, TERF2, DOT1L, ZNF316, ACR, TAF15, ZNF570, ETV2, DMRT1, ZNF20, HDX, POLRMT, ESX1, SIX2, NANOGNB, ASCL3, ZNF426, ARID1A, SRF, SMUG1, STAT4, ZNF114, HMBOX1,
ZNF37A, ATF4, ZNF8, CRY1, CHD9, NFE2L1, TIGD1, TIGD7, IRX2, EGFR, ARID4B, WBP2, TNP2, H2BC15, RFX8, ZNF7, TOP3A, VAX2, SWAP70, CERS6, FOXL1, ZNF527, PRDM13, HOXD13, XRCC1,
PAXBP1, POLR3C, MCMDC2, ATF6, STAT5A, LEMD3, BAHD1, PHC2, CLSPN, ZNF710, THAP4, TAF13, STOX1, OTUD7B, PML, FOXI3, ASH2L, CHD5, PLSCR1, TIGD6, HMGN2, RCOR1, EN2, PURG, TBX22,
DDX3Y, REV1, LMX1A, NPAS1, MBD1, TCEANC2, AGO1, TRIM24, TRAF4, MSX2, ETS2, FOXP3, ZNF420, KIF4A, CHD1L, SATB2, SOX17, CHD3, IMPDH2, RNF4, TERB1, TGIF2LX, ATF3, EBF2, HOXD10,
APTX, ZNF451, HNRNPK, FOXO3, ZNF501, TWIST2, APP, BCL3, OTX1, ZNF195, HES4, MPG, SRRM1, POLR3H, ZNF629, UPF1, DUX4L4, RTEL1, SHPRH, ANG, PAX8, YY1, LEUTX, ZNF77, NRF1,
ZNF696, GTF2IRD1, PRDM4, RPTOR, ZNF286A, HHEX, CGAS, KAT6B, ZNF699, MZF1, NHEJ1, ZNF28, ZNF669, ZNF596, ZNF556, TEF, DLX5, HEMK1, NOTO, ELOA, MYO18A, AHDC1, POLE2, ZBTB41, INO80,
ZNF337, BDP1, ZNF280D, ZBTB33, POLR2L, HAND2, ZNF367, H2BC11, EEF1D, PRM1, FOXN4, ZNF138, TOP3B, MSH2, NEUROD6, HIC2, ZNF23, BCL6B, ZNF263, POGZ, ERCC3, CEBPD, KDM1A, EGR4, SWSAP1,
NKX6-3, JUN, TIGD5, CR2, ZNF658, RHOXF1, SRCAP, ZNF521, MCM3, POLR2K, ZNF623, LIG4, POLH, NEIL2, TEAD2, MYOG, ZNF284, TCF4, SSBP1, TMEM18, DNAJC2, ZNF586, EGR3, TWIST1, ZSCAN32,
CSRNP3, ZNF283, DNASE1L2, TBX4, CERS3, BACH1, BATF3, ZNF638, EPAS1, HOXC6, HOXB8, NFATC1, NEIL3, FERD3L, ZNF292, TCEA2, ZNF774, H2AZ1, POU6F2, TET3, LHX1, ZNF681, ZZZ3, THAP7, ZBTB17,
CARM1, PHOX2B, LIN28A, LONP1, PHTF2, BATF, RDM1, MCM10, ZNF418, LHX8, RBM6, TIGD3, ZNF844, NKRF, ZNF550, TCF7L1, DBX2, ZNF583, HMGN3, THRA, MESP1, KIN, NUCB2, EP400, ZFP30,
ORC1, TREX1, HMX1, CLOCK, TRIM27, ZNF449, ZNF461, ETV3L, ARID4A, NFYC, MTERF1, ZNF555, MUS81, SPIB, NKX3-2, HMGXB4, ZNF765, NKX2-1, ZNF235, KLF1, SOX30, RHOXF2, ILF2, MIDEAS, ZIC3,
MTA2, DACH1, ZNF799, SMAD5, FOXF2, ADAR, ZNF304, ARRB1, SOX4, ENDOV, NCOR1, DNASE2, LMO4, ZNF750, ZNF615, CRIP1, CDC45, ZNF383, ZNF311, TCF3, CREB5, JDP2, SSH2, TSPYL2, SPO11,
ZFP2, NKX3-1, ESRRG, HOXA4, SHOX2, NR1I3, HNRNPU, BOD1L1, TRNP1, MBD3, ZNF24, XPC, HOXB4, NR2F1, GATA2, FOXK1, ZNF689, GTF2E2, TSHZ2, TAF1A, AKAP8, TET2, GABPB1, ZNF219, MYF5,
AR, POLR2G, ATRX, ZNF589, ZNF808, IRF5, DMRTA1, TBX20, ZNF197, NEUROD1, TRIM33, ZNF677, SMARCC2, ZNF100, THRB, AIRE, ZNF568, ZKSCAN8, GTF3C2, PTGES2, ZIK1, ZNF592, TBX10, PAX6, NTHL1,
ZNF441, STN1, SETDB1, MSX1, TARDBP, CASZ1, TBX19, RORA, ZNF506, DUX3, GTF2H3, BLZF1, GSC2, ZNF329, RCOR2, FOXN2, THRAP3, ZNF547, HOXC4, TCF20, CERS2, LHX6, CALR, SSH1, ZNF334,
WT1, ISL2, TERF2IP, ZNF445, CHD8, ZNF155, ZNF865, TFAP2B, DMRT3, RNF6, POLR2B, TLX3, PITX3, ZBTB44, ETV6, SMARCB1, ZNF429, ZNF777, CHD4, DMBX1, ZNF680, POU3F3, SIX6, ZFP82, ZBTB39,
H2BC17, NPAS2, SLC2A4RG, YY2, CSDE1, PREB, BMAL2, ABT1, PER1, TDP2, SNAI2, TAL2, CEBPG, POGK, PUF60, ZNF281, CENPB, TOP1, LBX2, ZNF573, ZNF793, SCYL1, MAEL, CHRAC1, POLDIP2,
MAP1S, HMX3, ZNF93, RPA1, NDN, ZNF780A, TAF9, SAP30L, HDAC3, XBP1, LEF1, ZSCAN16, DCANP1, NR5A1, SP5, ATOH7, KLF17, ZNF2, SIX1, ZNF25, RNF11, GTF3C5, ZNF768, HOXC12, BCOR,
ZNF90, POLR2I, ZNF792, RHOXF2B, ZNF735, MTA1, ZIM3, TET1, ZFP69, NFIX, ZNF500, DNTTIP1, RABGEF1, DLX2, HOXB1, ISL1, AHRR, RFX1, DSCC1, TBX6, POLR3K, ARGFX, HOXB9, ZNF729, FAM170A,
BRCA1, ZNF45, ZNF221, NOTCH1, SP140, ZNF165, ZIC4, SMARCE1, RFC2, MLH3, DDX3X, FANCM, NKX6-2, PHOX2A, ZNF33B, KMT2A, POLE, TAF1B, ZNF398, AGO2, KDM2B, ZNF529, ZDHHC1, ARID3A, SUV39H2,
RBM5, DNMT3A, MYCN, ZBED2, FOXD4L3, SMYD1, ARID1B, ZNF462, PHTF1, TAF1, POLR1B, ZNF780B, IFIH1, ZNF417, RECQL, ZNF189, TFDP3, BAZ2A, ZNF714, YAP1, ZSCAN29, ZNF423, DLX3, FOXO4, RAD51,
POU2F2, ZNF662, ZFY, ZNF572, TCEA1, CEBPZ, SOX15, MIER1, RPS3, PURA, ZNF354A, ONECUT1, PCBP1, ZNF184, PROP1, FOXE3, ZNF121, MXD4, NEUROD2, PAX1, RFC1, SOHLH1, TBX21, TERT, IFI16,
HES7, ADNP, ZNF784, HDGF, UHRF1, ZFX, E2F4, ZNF439, FOXN3, PRR12, TP73, FOXP4, RFX6, MYSM1, PIN4, AIFM1, SCMH1, ZNF473, POLR3A, SOX5, TOP2B, ZSCAN9, ZBTB7A, TBX15, TADA2B,
CBFB, TLX2, ZNF157, SP7, HMGN5, DMTF1, NR3C2, RAX2, HOXB13, ZNF883, NRIP1, MND1, ZNF446, CTNNB1, ZNF812P, ZNF226, GABPA, IRX4, CHD6, PARP1, ZNF335, PCGF6, ZNF296, CEBPE, ZNF233,
NR1H4, HDAC1, WNT11, SOX11, ZNF860, TBPL1, DMC1, ZIC2, NEIL1, SMAD2, TFAP2A, LDB1, PCBP4, CREBBP, DBP, STRBP, VSX2, ZNF254, KLF2, HBP1, ZNF764, GSX2, ZNF732, ZNF274, CALCOCO1,
SKIL, ZNF576, APLP2, POLB, NHLH2, XRCC6, ZSCAN10, STAT5B, HNRNPA2B1, FEZF1, UNCX, NKX2-2, ZFP1, HOXA5, RXRG, RYBP, ELOA2, SOX1, ZNF646, ZNF208, PSIP1, GEN1, MYCL, HOXC13, TCF25,
ZFHX4, ZNF789, ZNF354C, ZNF286B, UBTFL1, PRDM10, RFXAP, ZSCAN5B, SUZ12, LTF, ZNF92, ZNF675, MSC, ZNF770, BTAF1, LIN28B, ZFP69B, HSF2, MEIS1, AKNA, GLI3, ZNF571, ZNF845, ZNF350, ZBTB42,
ZNF257, ZNF543, CDK9, ZNF469, ZNF726, ZNF620, RFX3, ZHX3, ZNF737, MBD6, FANCG, HR, E2F3, ZFP57, ASCL2, IRF2, POLR2D, IKZF4, TFAP2D, PBRM1, OSR2, HMGB3, DDIT3, PRDM8, LBR,
ZNF30, SP140L, ZBED6, EGR2, MTF2, ZNF559, NFIB, ERCC1, H4C7, LUC7L3, ZNF143, HJURP, TAF7L, NR4A3, POLI, VEZF1, TCF12, RAX, RUVBL2, GLI4, ZNF391, NHLH1, POU2AF1, ETV3, RBFOX3,
CDK5RAP2, ZNF432, TAF7, ZSCAN25, RECQL4, MGMT, MSH6, FANCI, FOXG1, MIS18BP1, KDM5A, ANXA1, PHF6, CSDC2, ZNF597, ZNF562, TNFAIP3, ZNF229, TENT4B, TFAM, PARK7, ZNF569, ZSCAN22, ZNF84, E2F8,
NR5A2, H2BC26, HNRNPDL, FOXR1, E2F5, ZNF333, CDX1, TBL1XR1, ZNF91, ZNF354B, HELT, POLG, DDX11, PSPC1, ZNF442, H1-7, ZNF273, ASXL2, KMT2D, ZNF85, ZNF217, ZNF57, ZNF14, JUND, HMCES,
ILF3, SMARCAL1, ZNF140, EVX2, NUSAP1, BCLAF1, TOX3, HOXC9, ZNF322, EXO1, SIM1, ZNF485, MSGN1, ESRRA, TBP, H2AC1, PMS1, NANOG, GCM1, ZNF17, ZNF875, MYOD1, CREB3L1, ZNF408, SOX2,
MTF1, ZNF467, TXK, ZNF99, ZNF785, POLR3B, ZNF541, ZNF716, ZNF416, ZNF511, ZKSCAN3, ZNF776, ZNF320, NUFIP1, POU3F1, ZNF98, ATXN3L, SNAI1, ZNF641, ZNF627, SCX, CENPW, RFX4, FOSL2, ZNF821,
H2AX, GLMP, IFT57, ZKSCAN4, ZNF443, TFE3, SOX13, ZBTB3, SMARCA2, FOS, NR2E1, PCGF2, ZNF180, ZNF133, EBF4, ZNF502, KLF13, ASCL1, RAD51AP1, H2AJ, CNBP, KDM5D, ZNF181, SREBF1, XPA,
NRL, ZNF536, CRY2, GTF2IRD2B, TCEANC, BANP, RAD1, PAX2, LRPPRC, MSH5, NFATC2, VAX1, ELK3, MYEF2, HOXB5, CC2D1A, GATAD2B, TENT4A, SP2, PRDM14, XRN2, ATXN1, TAF1C, POLE4, GLYR1,
ERCC5, ZNF232, MNDA, ZNF697, TWNK, RPA3, ZNF112, ZNF593, ZNF169, XRCC5, RUNX2, PLAGL2, FOXN1, H2AB1, CTC1, SERPINA3, SALL3, POLR2H, TEN1, NR2C2, ERCC2, ZNF343, KCNIP3, MAPK1, GFI1B,
ZNF48, ZNF479, ZMYM4, TOPORS, KLF9, ZNF628, TTC5, HES1, NFAT5, DLX4, ZBTB1, ELF3, CAMTA2, PRDX5, ZNF396, ZNF532, PMS2, NKX2-8, GMEB1, MCM7, TAL1, ATXN1L, GTF2I, GABPB2, MIXL1,
ZNF22, RBBP4, GRHL1, MED1, ATF1, TBX18, HNRNPAB, FOXL2, HMGA1, POLR1A, BHLHE23, ZNF630, ZNF518A, MBD4, GTF2E1, ZNF691, MCM8, PDS5B, RPAP1, PARP4, DEDD, HEY1, ZSCAN5A, RUNX1T1, HNF1B,
KLF11, ZNF397, NR2E3, NOSTRIN, H3-4, PALB2, TIGD2, KDM5C, TTF1, ZNF584, SYCP2, ZNF460, SON, IRX3, MSH4, ZNF610, TNP1, GMEB2, ZNF674, TAF4B, ZNF514, CENPBD1P, PHC1, NUCB1, ZNF841,
HLX, PRRX1, HDAC4, CUX2, ATMIN, ZNF358, SSH3, DMRT2, ZNF781, PARP2, CRX, E4F1, ZNF260, KHDRBS1, FOXK2, ZNF582, HOXC10, ZNF552, ZNF101, POLL, GBX1, H2BC18, INSM2, XRCC2, LIN54,
TBX1, NUP153, BCL2, RELA, ORC6, FOXD3, EP300, TFB1M, FOXE1, CC2D1B, DNTT, EDF1, POLM, H2BC12, ZFP28, NCOR2, PROX1, ZNF775, ZBTB48, ZEB1, STAT6, RABGAP1, PNN, DHX36, NFX1,
ZMAT4, RTF1, RBL2, OGG1, ZNF670, ZNF786, SUPT3H, ZNF493, POU1F1, NEUROG3, ZFHX2, ZNF215, TFEC, EEPD1, MESP2, POU4F3, CARHSP1, TOX4, SOD2, ZNF652, FBH1, MECP2, PQBP1, IMPDH1, ZNF212,
USP3, TCF7L2, HOXB7, PIAS1, ZNF345, RBMX, HNRNPD, ZNF223, IRF1, ZNF382, FOXD4L6, RUNX1, LSM14A, BRIP1, CDX4, HOXA9, TBX2, ERCC6L, TBR1, ZNF613, ARID5B, ATF5, ERCC4, MLH1, MYBBP1A,
SAFB2, MXD3, H2BC13, ZBTB20, APEX1, PDCD2, TRIM21, ORC3, ZBTB11, FOXR2, ZNF326, NR1H2, ZBTB22, CIART, PPP1R10, ZNF175, ERCC6L2, SALL1, DDX41, HSPD1, ZNF708, ZBTB24, HMGB2, MED26, MGA,
ARID2, BNC1, NEUROG1, HOXA3, ZNF676, ZNF564, ERG, GTF3C3, ZNF266, YBX1, ZNF154, FOXJ3, HOPX, TAF1L, PBX4, ANKRD1, MTOR, ZBTB2, SALL4, ZNF268, MSL3, RFC4, POLN, PEG10, ZFP36L1,
H2AC12, POU3F4, SOX10, LCOR, ZNF705D, DDB1, HDAC2, RREB1, HMGN1, ACD, NKX2-3, RAD50, NFYA, SMAD3, H1-8, ZNF491, HIVEP1, RAD54L2, BACC1, H2AC6, ZNF174, POLK, H1-6, KLF15, E2F2,
E2F7, CHD2, ZNF300, SETBP1, NKAP, ZW10, ZBTB6, ZNF468, CREB3L2, ZNF135, ZBTB8A, BCL11A, GRHL2, ZNF287, TRERF1, HLF, BMAL1, ZNF280B, POLD1, ZNF605, UHRF2, ZNF565, ZNF319, PER2, SYCP1,
ZFP36, ALX1, ZNF891, RXRB, TRIM26, ZFHX3, TCEA3, TFEB, FOXP2, TIGD4, RC3H2, TAF1D, SMAD9, REV3L, RARA, ATF7, NEUROG2, ZMYM3, GATA6, ZFPM1, ZNF560, SMAD7, TMPO, ZNF727, PHF20,
NFE2L2, ZNF526, NFATC3, HOXA6, FUBP1, POU5F1, RAD51B, PPARG, THAP1, POLE3, ZNF616, GATAD1, SHOX, ARNT2, GATAD2A, ZNF148, FEV, HOXC11, MLXIPL, ENO1, LHX9, ZFP37, ZNF512, ZBTB25, ZNF558,
ZFP41, EGR1, CENPC, NABP2, ZNF700, SETDB2, H2BC3, POU5F2, ELK1, ZNF444, BCL11B, RFC3, HINFP, FOXS1, MIER3, LHX3, ZNF771, SOX3, ZNF692, ZNF484, NSD2, RBPJL, TAF12, HOXD9, IKZF5,
ZNF672, ZNF614, TBX3, CEBPA, ZNF787, LHX5, SRRT, DPF2, NR2C1, CENPA, WNT5A, FOXD4L4, ZNF566, ZNF711, POT1, PC, HOXB2, ZNF548, HOXB6, ZNF805, VRTN, EAF2, THAP9, ZNF606, POU3F2,
RAD51D, ZNF182, HOXD11, ZNF561, ZNF253, ZNF513, MEF2A, MAX, ZSCAN1, ZBTB16, LENEP, PRMT5, ZNF763, SMAD1, ZNF730, HEY2, CTCF, BAZ2B, ZNF823, LMX1B, KDM6B, POLR3D, BHLHE40, ETV4, ASCL4,
LRRFIP1, ATOH8, ZNF546, KDM5B, SIX3, AIFM2, ZNF540, TLR8, ZNF563, REST, SIX4, ZNF519, FOXH1, CHD7, ZNF69, ZNF75D, ZNF551, ATOH1, CUX1, KIF22, GZF1, ZNF366, HNF1A, ZNF518B, SET,
ORC4, ZNF81, MED12, HLTF, BASP1, BRPF1, POLR1E, ZHX1, ZFP92, CDT1, TEAD3, PTF1A, ONECUT2, ASXL1, IWS1, ZNF497, HMGB1, SETX, SNAPC1, ZNF761, ELF2, ZNF141, ZFP42, ZNF579, HASPIN,
JARID2, FEZF2, PDCD5, RB1, H1-2, HMGA2, MYF6, GBX2, AEBP1, SMYD3, ELOA3BP, ZNF132, TCF15, FOXB2, RPA4, ZKSCAN5, ZNF549, NFYB, ZNF280C, ZNF790, NFKB2, ZNF766, ZNF492, ZNF331, SSBP3,
ZBED1, ERCC6, ZBTB14, NR1I2, GCM2, RMI2, FOSL1, SNCA, DRGX, KLLN, ZNF577, ZNF160, HES2, OLIG1, ZNF362, TLX1, CERS4, FEN1, DMRTC2, H2AC14, DHX9, NKX2-6, DRAP1, NOBOX, ZNF438,
SMARCA4, TP63, PPARGC1A, CGGBP1, ZNF79, PHF5A, ACTB, BARX2, ZNF554, HOMEZ, EMX2, STAT1, PRDM1, MBD5, CARF, CREB3L4, RIGI, FOXI2, ZNF749, ZNF256, THAP10, SNAPC4, ZNF347, NFKB1, TFAP2C,
MBD2, NR1D1, STRA13, GTF3C6, POU5F1B, ZFP14, THAP5, SOX18, ZNF709, TSN, ZSCAN31, G3BP1, ZSCAN21, PCNA, SMC1B, HELLS, PBX1, NR6A1, CHD1, TOP2A, CAMTA1, EOMES, PRDM15, NFIL3, GTF2F1,
TAF6L, SIRT1, UBP1, ZNF772, ABI2, IRX5, BARHL2, RBMS1, LMO2, ZNF701, ZNF530, LYL1, ZNF80, ZNF707, ZNF510, ZMAT2, DDX1, PIAS4, NR3C1, RFX7, EN1, TOX, MCM4, KLF7, RAD52,
HSF5, ZNF341, SMARCA5, ZNF850, SAP30, FUS, MXI1, ALB, MLLT10, MTERF3, ZBTB12, BHLHE41, CRAMP1, PRKDC, FOXA2, GTF2F2, THAP11, TGIF1, REL, ZNF746, ZBP1, CUL4B, GON4L, MYB, MYBL1,
POLR2A, FAN1, ZNF600, KLF5, SCRT1, PAX7, SYCP3, SREBF2, ZNF618, NAT14, TFAP4, ZNF644, HOXD8, ZNF665, BHLHA9, ZBTB32, NR1D2, TOX2, SNAI3, NR4A2, ZNF490, H2BW1, ARHGAP35, RFXANK, RXRA,
GTF2B, ORC5, NKX2-4, NCOA1, PRM2, ZMYM6, KLF3, ZNF517, MXD1, MTERF2, IRF6, ZNF415, ZSCAN4, USF2, ARID5A, AHCTF1, LIG3, NFE2L3, HMGN4, HEYL, MYPOP, FOXD4, ZNF202, SMARCD2, REPIN1,
ZBTB47, SUPV3L1, PIAS2, ZNF575, KLF6, ZNF431, ZNF718, ZNF486, CREB1, FOXB1, HNF4A, OVOL2, SFPQ, ZNF621, HES5, MEIOB, SPATA24, ZNF224, ZNF483, ZNF10, CTCFL, IRF3, POLR1D, ZNF625, ZNF324B,
MECOM, ZNF488, ZBTB4, ZFAND6, PARPBP, ADNP2, ZKSCAN1, RARB, MEIS3, H2BC21, GTF2A1L, MTERF4, HIF1A, ARX, ZNF705G, ATR, ETV5, ZNF385A, WNT1, MYBL2, ZNF512B, SMG6, ZSCAN18, MLLT1, ELF1,
YBX3, FLYWCH1, TDP1, ZNF267, ZNF410, ZC3H8, GPBP1, H1-3, RBPJ, ZNF736, MITF, H1-1, TCF7, ZBTB9, ELK4, DDB2, NR1H3, SSBP4, ZNF846, MAFK, NPAS4, CDC5L, JRKL, EHF, HOXA13,
ZNF837, ZNF440, POLQ, SPI1, PRDM9, GCFC2, TBL1X, ZNF225, HOXC8, AGFG1, OLIG3, TAF6, CREBL2, POLR2F, PA2G4, SAFB, BHLHA15, SPHK1, THAP12, ZFR, ZNF75A, PPARA, NACC2, ZNF205, ZNF124,
RERE, ZNF117, DNASE1L3, TNRC18, ZNF607, DDN, AIM2, ZNF285, ZNF516, MKX, TSNAX, HIC1, RPL7, CREB3, DMRTA2, IRX6, MEIS2, HUWE1, PRDM16, EME1, FOXC2, PHF21A, ZNF668, TFCP2, NR4A1,
SP6, ZNF230, FOXO1, SOS1, ZBTB43, ZNF684, HOXD3, TFCP2L1, TSG101, BANF1, UBN1, RAD54B, TDG, HOXA1, H2AC20, CENPT, ZNF654, ZNF687, ZNF574, KDM6A, SMARCAD1, MLF1, SMARCA1, TFAP2E, RAI1,
POLA2, HELZ2, SOX12, LZTS1, ZNF425, ACTL6A, ZNF471, DNMT1, HNRNPL, SMAD6, NABP1, RCAN1, ZNF611, BANF2, MYNN, ZBTB10, ZNF384, ZFAND3, HMG20A, ATF6B, ZNF827, MRE11, KIF4B, RAD54L, OTUD7A,
NEUROD4, PITX2, ERBB4, IRF4, VSX1, TRDMT1, TFPT, ZNF136, ZNF324, HESX1, ONECUT3, UBN2, PRDM12, H2AZ2, ZNF813, KIF2C, ZGPAT, NR0B1, POLD2, FOXF1, FOXP1, ZNF213, FAAP100, ZNF816, WRN,
FAM171B, SOS2, SP100, ZNF142, TRIM28, ZNF879, BARHL1, ZNF624, BRCA2, ZNF277, ZBTB38, GATA5, ZNF653, HES6, ZNF3, PIF1, NLRC5, PNKP, UBTF, GADD45A, LHX2, VPS72, NKX6-1, HES3, DR1,
ELF4, PLAGL1, RAD23B, LRWD1, ING2, NACA, FOSB, AFF3, ZNF648, H2BW2, CERS5, RUNX3, IKZF1, TINF2, ZNF12, CXXC1, ZBTB7B, ZNF557, JCHAIN, PRDM5, TBX5, MEF2D, TAF11, ZBTB45, FOXJ1,
MYC, ZNF649, ZNF835, GTF3C4, FOXD2, MCM3AP, TCF24, RCOR3, SOX9, HNRNPA1, ZNF626, TNF, MCM5, ELOA3DP, ZNF276, KMT2B, PAX3, TMF1, BRD4, NFIA, CITED1, WDHD1, FAAP24, AKAP8L, ZNF74,
BNC2, IGHMBP2, ZNF507, TSHZ1, ZNF26, ELF5, GATA4, MACROH2A2, THOC1, RAD18, MLXIP, MIER2, DNASE1L1, IRF7, HMG20B, ZNF836, ZNF71, ZNF234, ZHX2, KLF12, NONO, ZNF524, ZNF578, DNA2, ZNF667,
KLF4, NFXL1, HNF4G, SPRTN, ZNF534, TOP1MT, ZNF660, HOXA7, CSRNP1, SURF6, NR2F2, ZIM2, ZNF18, NR2F6, ZFP90, SOX21, NUPR1, ZNF679, H2BC9, MCM9, ZNF251, DEK, PPARD, DLX1, DEAF1,
ZEB2, GSC, YBX2, THAP2, EXO5, ZNF791, FOXM1, ZNF76, RLF, MACROH2A1, ZNF395, ZMYND11, ZNF146, BARX1, ZNF433, CIC, POLA1, MTA3, GSX1, GLIS2, CBX4, GRHL3, TSHZ3, FOXA1, ZNF705A,
ESR1, PLAG1, VENTX, ABL1, NFE2, CHTF18, MAZ, WRNIP1, GLI2, H3-5, SMARCC1, HMGXB3, H2AC25, ZNF496, H1-10, KDM1B, ZNF721, FBXO21, ZNF430, DTD1, PCBP2, ZSCAN20, MYOCD, CXXC5, STAT3,
MYRF, HMGB4, ZBTB8B, HOXD1, PKNOX2, ZNF782
